ZIC1
Homo sapiens, Enrichr library BioPlex 2017

Set type: proteins that physically interact with the named protein or belong to its complex
Resource: http://bioplex.hms.harvard.edu/

Genes (41):
S100A14, S100A16, CTSH, CAPN1, SERPINB1, KLK7, TGM1, S100A7, KPRP, APOD, GSDMA, GDPD3, SERPINB4, IVL, S100P, GM2A, SERPINA3, ALOX12B, ARG1, CPA4, AZGP1, LCN2, ECM1, PLA2G4E, SDR9C7,
IMPA2, SERPINB13, CAPNS2, PLBD1, CASP14, SERPINB3, GAPDH, ACP3, NCCRP1, ASAH1, CTSV, CSTA, RNASE7, HAL, S100A9, ALOXE3
